Organism: Homo sapiens
Source: Enrichr library PhenGenI Association 2021
Set type: genes mapped to variants associated with a trait
Resource: https://www.ncbi.nlm.nih.gov/gap/phegeni

Genes (168):
CHST11, GTF3C2, LINGO2, ADGRL1, SNORD56B, SETBP1, PAPPA2, RPL30P8, DRD1, SLX4, SUMO2P8, SRRM1P2, CCND2, UMAD1, SLC44A3-AS1, AKR1B10P2, DGKZP1, EYA1, SUPT3H, MTRNR2L12, GPC5, KIF7, APOOP5, ADAM12, CYBC1,
LSM3P3, RNA5SP234, KRTCAP3, LOC102723704, TUBGCP2, TRABD2B, RPL10P11, ARL2BPP6, IGF1, MARK2P13, MIR4633, ZNF877P, RELN, MARK2P7, YWHABP1, FAM43B, SLC9B1, LOC101928978, MIR4642, OXCT1, GNPATP, NUBP2, TCF20, CISD2, LINC01029,
LIPG, SPINDOC, PHF2, RBMS3-AS3, KIRREL3-AS2, KCNK5, TICRR, NPM1P47, VPS13C, PTPRD, LINC01209, KLKB1, CACNA1A, FNDC4, GCKR, MIR548AB, MITF, PCNX1, RSPO4, ADAMTS6, ASXL2, ZNF513, ZDHHC20, GRIN2B, C2CD4A,
RBFOX3, EOMES, AMPD3, LOC102723706, KCMF1, EIF2B4, ZFTA, RPL5P11, C1orf94, LINC01483, ADRA2C, IFT172, FOXO3, STAG3L5P-PVRIG2P-PILRB, FTH1P3, GHSR, SNPH, ATP6V0E1P4, FAM120A, UBE2D3, RPS15AP1, SAMMSON, EPS15P1, CMC1, LINC00222,
EID3, CUBN, GTF2F2, RNA5SP63, MIR148A, SOCS5P5, RASGRF1, CDA, PRKG1, HPGD, RPL18P9, SORCS2, SEPTIN3, KIZ, C2CD4B, RAP1BP2, MIR4460, RPL38P3, RN7SKP3, NRAD1, PSMF1, LOC101928907, EPHA6, MACROD2, FBXO4,
HMGN1P19, SMUG1P1, DCP1B, PDE4D, KIT, KIZ-AS1, LOC730338, NRG3, LINC00955, MESTP4, SMOC2, SNX1, PTTG1P1, FAM32DP, SALL3, SNX17, LOC101929259, ZNF511, LINC01160, NMNAT1P2, KIRREL3, CAPN9, NFAM1, VN2R3P, CRTC1,
OBI1-AS1, LINC00971, MIR552, DOCK6, HAND2, PA2G4P5, NRBP1, RSU1, TCP1P2, MIR8060, GLRA3, KALRN, KDR, SPOCK2, KRT8P46, UBA52P1, RPS27AP11, LINC01208

Gene set: Insulin-Like Growth Factor I
